# phospholipid catabolic process

Organism: Macaca mulatta
Source: Gene Ontology annotations
Aspect: biological process
Evidence codes: IBA biological aspect of ancestor; IEA electronic annotation

The chemical reactions and pathways resulting in the breakdown of phospholipids, any lipid containing phosphoric acid as a mono- or diester.

Genes annotated directly (4):
- ANGPTL3 (angiopoietin like 3): involved in, IBA; IEA
- PLD1 (phospholipase D1): involved in, IBA
- PLD2 (phospholipase D2): involved in, IBA
- PNLIPRP2 (pancreatic lipase related protein 2): involved in, IBA

Genes annotated directly: involved in, IEA (13):
ABHD12, ABHD6, APOA2, ENPP2, LOC718510, PLA2G4A, PLA2G4B, PLA2G4C, PLA2G4D, PLA2G4E, PLA2G4F, PLCG1, PLCG2

Further genes annotated to more specific terms (22):
PNPLA7 SMPD1 PLA2G15 SMPD2 GDPD1 PLPP6 ABHD16A ASAH1 SMPDL3A SMPD4 ABHD16B GDPD3 PLA2G7 ABHD12B GPCPD1 SYNJ1 PLA2G5 LOC717517 SMPD3 PNPLA8 PLA2G6 PRDX6

Identifier: GO:0009395
Synonyms: phospholipid breakdown; phospholipid catabolism; phospholipid degradation
Parent terms: is a phospholipid metabolic process; is a lipid catabolic process; is a organophosphate catabolic process
Child terms with annotated genes: sphingomyelin catabolic process (6); farnesyl diphosphate catabolic process (1); glycerophospholipid catabolic process (24); geranylgeranyl diphosphate catabolic process (1)
